Organism: Homo sapiens
Source: MSigDB 2026.2.Hs, GO biological process

Members (37):
- TPPP (tubulin polymerization promoting protein)
- ITGAX (integrin subunit alpha X)
- RNF10 (ring finger protein 10)
- QKI (QKI, KH domain containing RNA binding)
- LPIN1 (lipin 1)
- CST7 (cystatin F)
- TENM4 (teneurin transmembrane protein 4)
- NSUN5 (NOP2/Sun RNA methyltransferase 5)
- DICER1 (dicer 1, ribonuclease III)
- NCMAP (non-compact myelin associated protein)
- PTPRZ1 (protein tyrosine phosphatase receptor type Z1)
- NKX6-2 (NK6 homeobox 2)
- RARA (retinoic acid receptor alpha)
- ZNF488 (zinc finger protein 488)
- TNF (tumor necrosis factor)
- DAG1 (dystroglycan 1)
- SIRT2 (sirtuin 2)
- S100B (S100 calcium binding protein B)
- KIF14 (kinesin family member 14)
- TNFRSF21 (TNF receptor superfamily member 21)
- EIF2AK3 (eukaryotic translation initiation factor 2 alpha kinase 3)
- EGR2 (early growth response 2)
- IGF1 (insulin like growth factor 1)
- TNFRSF1B (TNF receptor superfamily member 1B)
- TMEM98 (transmembrane protein 98)
- RNF220 (ring finger protein 220)
- CDK18 (cyclin dependent kinase 18)
- MYRF (myelin regulatory factor)
- JAM2 (junctional adhesion molecule 2)
- MAG (myelin associated glycoprotein)
- PARD3 (par-3 family cell polarity regulator)
- NRDC (nardilysin convertase)
- SOX10 (SRY-box transcription factor 10)
- HES5 (hes family bHLH transcription factor 5)
- PTN (pleiotrophin)
- LGI4 (leucine rich repeat LGI family member 4)
- ZPR1 (ZPR1 zinc finger)

Gene list: GOBP_REGULATION_OF_MYELINATION
regulation of myelination
Exact source: GO:0031641
